# galactolipase activity

Organism: Xenopus tropicalis
Source: Gene Ontology annotations
Aspect: molecular function
Evidence codes: IEA electronic annotation

Catalysis of the reaction: a 1,2-diacyl-3-O-(beta-D-galactosyl)-sn-glycerol + 2 H2O = 3-beta-D-galactosyl-sn-glycerol + 2 a fatty acid + 2 H+.

Genes annotated directly (2):
- LOC100486017 (pancreatic triacylglycerol lipase): enables, IEA
- pnlip (pancreatic lipase): enables, IEA

Identifier: GO:0047714
Parent terms: is a lipase activity; is a carboxylic ester hydrolase activity
